microRNA set: mitochondrial proton-transporting ATP synthase complex assembly (GO:0033615)
Species: Mus musculus
Database: miEAA, GO Annotations indirect mature

microRNAs (11):
mmu-miR-669n, mmu-miR-3473c, mmu-miR-216b-5p, mmu-miR-296-5p, mmu-miR-329-3p, mmu-miR-181a-5p, mmu-miR-362-3p, mmu-miR-1941-3p, mmu-miR-3100-3p, mmu-miR-26a-5p, mmu-miR-758-3p
